# respiratory chain complex III

Organism: Rattus norvegicus
Source: Gene Ontology annotations
Aspect: cellular component
Evidence codes: IBA biological aspect of ancestor; IDA direct assay; IEA electronic annotation; ISO sequence orthology; TAS traceable author statement

A protein complex that transfers electrons from ubiquinol to cytochrome c and translocates two protons across a membrane. The complex contains a core structure of three catalytic subunits: cytochrome b, the Rieske iron sulfur protein (ISP), and cytochrome c1, which are arranged in an integral membrane-bound dimeric complex; additional subunits are present, and vary among different species.

Genes annotated directly (10):
- Cyc1 (cytochrome c-1): part of, IEA; ISO
- mt-Cytb (cytochrome b, mitochondrial): part of, IEA; IBA; ISO
- Uqcr10 (ubiquinol-cytochrome c reductase, complex III subunit X): part of, IEA; IBA; ISO
- Uqcrb (ubiquinol-cytochrome c reductase binding protein): part of, IDA PMID:12794875; IEA; IBA; ISO
- Uqcrbl1 (ubiquinol-cytochrome c reductase binding protein like 1): part of, IDA PMID:12794875; IEA; IBA; ISO
- Uqcrc1 (ubiquinol-cytochrome c reductase core protein 1): part of, IDA PMID:12794875; IEA; ISO
- Uqcrc2 (ubiquinol cytochrome c reductase core protein 2): part of, IDA PMID:12794875; IBA; IEA; ISO
- Uqcrfs1 (ubiquinol-cytochrome c reductase, Rieske iron-sulfur polypeptide 1): part of, IDA PMID:12794875; TAS PMID:2538119; IBA; IEA; 1 more
- Uqcrh (ubiquinol-cytochrome c reductase hinge protein): part of, IDA PMID:12794875; IBA; IEA; ISO
- Uqcrq (ubiquinol-cytochrome c reductase, complex III subunit VII): part of, IEA; IBA; ISO

Genes annotated directly: part of, IEA (4):
- ENSRNOG00000070267
- LOC120097699 (cytochrome b-c1 complex subunit 10-like)
- Uqcr11 (ubiquinol-cytochrome c reductase, complex III subunit XI)
- Uqcr11l1 (ubiquinol-cytochrome c reductase, complex III subunit XI like 1)

Identifier: GO:0045275
Synonyms: complex III; cytochrome bc(1) complex; cytochrome bc1 complex; ubiquinol-cytochrome c oxidoreductase complex; ubiquinol-cytochrome-c reductase complex
Parent terms: is a cytochrome complex; is a respiratory chain complex; is a transmembrane transporter complex; is a oxidoreductase complex
